Organism: Danio rerio
Source: FishEnrichr library Anatomy GeneRIF Predicted zscore
Set type: genes predicted for the term from their co-expression with genes already linked to it

Genes (42):
- alcamb (activated leukocyte cell adhesion molecule b)
- amotl2a (angiomotin like 2a)
- angptl2b (angiopoietin like 2b)
- cdh2 (cadherin 2, type 1, N-cadherin (neuronal))
- cdx4 (caudal type homeobox 4)
- cemip2 (cell migration inducing hyaluronidase 2)
- dld (deltaD)
- dlx3b (distal-less homeobox 3b)
- dusp6 (dual specificity phosphatase 6)
- efemp2a (EGF-like fibulin extracellular matrix protein 2a)
- ephb4a (eph receptor B4a)
- fbn3 (fibrillin 3)
- fgf3 (fibroblast growth factor 3)
- fgfr1a (fibroblast growth factor receptor 1a)
- fn1a (fibronectin 1a)
- foxc1a (forkhead box C1a)
- frem1b (Fras1 related extracellular matrix 1b)
- gli1 (GLI family zinc finger 1)
- gli2a (GLI family zinc finger 2a)
- gli2b (GLI family zinc finger 2b)
- gpc4 (glypican 4)
- greb1 (growth regulating estrogen receptor binding 1)
- hmcn2 (hemicentin 2)
- hoxb1a (homeobox B1a)
- hoxd4a (homeobox D4a)
- lama1 (laminin subunit alpha 1)
- lama5 (laminin subunit alpha 5)
- lamb1a (laminin subunit beta 1a)
- mmp15b (matrix metallopeptidase 15b)
- net1 (neuroepithelial cell transforming 1)
- nkx2.7 (NK2 transcription factor related 7)
- pdgfra (platelet-derived growth factor receptor, alpha polypeptide)
- ptch2 (patched 2)
- sec31a (SEC31 homolog A, COPII coat complex component)
- selenon (selenoprotein N)
- smo (smoothened, frizzled class receptor)
- sulf1 (sulfatase 1)
- tfap2c (transcription factor AP-2 gamma (activating enhancer binding protein 2 gamma))
- vangl2 (VANGL planar cell polarity protein 2)
- wls (Wnt ligand secretion mediator)
- wnt5b (wingless-type MMTV integration site family, member 5b)
- zbtb16a (zinc finger and BTB domain containing 16a)

Gene set: muscle precursor cell
